Term: type 2 diabetes mellitus
Species: Homo sapiens
Database: DISEASES (Jensen lab), knowledge channel; confidence from 1 to 5
Description: A diabetes mellitus that is characterized by high blood sugar, insulin resistance, and relative lack of insulin.
Identifier: DOID:9352
Synonyms: adult-onset diabetes mellitus; diabetes mellitus, noninsulin-dependent, late-onset; Diabetes Mellitus, Type II; Diabetes mellitus with hyperinsulinemia; insulin-resistant diabetes mellitus; Ketosis-Resistant Diabetes Mellitus
Parent terms: is a diabetes mellitus

Genes annotated directly: confidence 4, AmyCo (4):
APCS IAPP HSPG2 APOE
